microRNA set: RNA polymerase II repressing transcription factor binding
Species: Homo sapiens
Database: miEAA, miRPathDB GO Molecular function mature

microRNAs (10):
hsa-miR-22-3p, hsa-miR-92a-3p, hsa-miR-892b, hsa-miR-223-3p, hsa-miR-155-5p, hsa-miR-200c-3p, hsa-miR-429, hsa-miR-145-5p, hsa-miR-200b-3p, hsa-miR-3692-3p
